NONHSAG013145
Homo sapiens, miEAA, NPInter mature

microRNAs (45):
hsa-miR-329-3p, hsa-miR-382-5p, hsa-miR-450a-1-3p, hsa-miR-519d-3p, hsa-miR-367-3p, hsa-miR-30e-3p, hsa-miR-30b-3p, hsa-miR-92b-3p, hsa-miR-93-3p, hsa-miR-27b-3p, hsa-miR-3129-5p, hsa-miR-361-3p, hsa-miR-7-2-3p, hsa-miR-186-3p, hsa-miR-30d-3p, hsa-miR-20b-3p, hsa-miR-532-3p, hsa-miR-490-3p, hsa-miR-182-3p, hsa-miR-216a-3p, hsa-miR-25-3p, hsa-miR-4500, hsa-miR-140-3p, hsa-miR-200c-3p, hsa-miR-487b-3p,
hsa-miR-338-3p, hsa-miR-9-5p, hsa-miR-5590-3p, hsa-miR-199a-5p, hsa-miR-526b-3p, hsa-miR-127-5p, hsa-miR-299-3p, hsa-miR-138-2-3p, hsa-miR-429, hsa-miR-4458, hsa-miR-200b-5p, hsa-miR-3064-3p, hsa-miR-665, hsa-miR-196b-3p, hsa-miR-142-3p, hsa-miR-370-3p, hsa-miR-199b-5p, hsa-miR-487a-3p, hsa-miR-106b-3p, hsa-miR-106a-3p
